PFOCR Pathways 2023
Organism: Homo sapiens
Source: Enrichr
Each entry lists genes read from a pathway figure of a published paper.

APOO, SON, POSTN, COMP, ADAM2, PREP (PMC6722098 F1)
WIF1, WNT3A, WNT5A, WNT1, MSC, WNT4 (PMC5850280 F1)
CXCR2, CXCR1, IRF3, TNF, CGAS, EGFR, TLR4 (PMC6723309 F1)
JUN, MYC, FOS, KRAS, GRB2, SOS1 (PMC6723645 F1)
RAD51, RAD52, NIN, EXO1, ATM, BRCA2, RS1 (PMC6726207 F1)
TTR, DAP, DMPK, HEXA, REST, AMT (PMC6726644 F9)
UNK, AKT1, TRAF2, ATF6, ATF4, ATF5 (PMC3392150 F1)
GSK3B, APC, SALL4, LRP6, AXIN1, LRP5 (PMC6726833 F7)
E2F1, MYC, BRAF, FGFR2, PDK2 (PMC6726984 F2)
SNAP25, GAP43, CRMP1, PPT1, VAMP2, FYN (PMC6727029 F2)
GLUD1, LDHA, FASN, GLS, HIF1A (PMC6727394 F1)
APC, STAT3, BCL2, GC, MTOR, IGF1R, VEGFA (PMC6727394 F2)
ACLY, FASN, FAS, CPT1C, ACAD11 (PMC4930918 F3)
IL21, STAT3, IL6R, CXCR5, GATA3 (PMC6728077 F1)
COMP, TH, SDHD, SDHB, ADA, SDHA (PMC6731062 SF3 1)
SRC, IL10, MMP2, VEGFC, MMP9 (PMC6422901 F4)
SOCS3, STAT3, JAK1, ATG5, VEGFA (PMC6731444 F8)
C9orf72, VCP, UBQLN2, SMCR8, WDR41, SQSTM1, OPTN (PMC6731550 F4)
SP1, MMP14, STAT3, IL6R, MDM2 (PMC5308639 F7)
SMAD3, SMAD2, HGF, KLF15, CCN2, MTOR, BMP7 (PMC6733417 F2)
ADM, RAC1, CRK, KRAS, PDK1, CDC42 (PMC6127653 F2)
GRK2, PC, SMO, PCX, SUFU, GLI2, ITCH, GLI1 (PMC6736567 F1)
SOCS3, TLR2, MYD88, IL4R, CYP27B1, VDR, MAL, TRAF6 (PMC6738809 F6)
ELF2, LUM, RBX1-PS, ATF6, SVIP, ATF4, RBX1 (PMC6739099 F8)
MALL, MAG, ST14, MAL, MAL2 (PMC6739476 F7)
ROBO3, DCC, SHH, BOC, ROBO1 (PMC6739980 F3)
CASP9, XIAP, MYC, PTEN, MDM2 (PMC4304082 F1)
EGF, IRS1, RHEB, PTEN, TSC2, TSC1, PDK1 (PMC3291999 F3)
KLF9, LAT2, THRB, THRA, DIO2, DIO3, MBP, MOBP (PMC6742404 F1)
C4B, FH, VWF, CP, PF4, C4A, FLNB (PMC6742699 F2)
APP, PPARA, IRS1, IRS2, NRF1, ELK1 (PMC6743006 F3)
PCNA, POLB, FEN1, POLE, LIG1, GRP, PNKP, LIG3 (PMC6743755 F3)
STAT3, IFNG, GAST, CD14, MTOR, WARS1 (PMC6744284 F7)
IRF1, TBK1, IRF3, ATM, CGAS, ATR (PMC6744711 F2)
C6, CD163, CD28, BAX, TNF, CD44, FOXO1 (PMC6745179 F7)
TRADD, BAX, FADD, TNF, TRAF2, BID (PMC6745219 F2)
GSK3B, CCL12, CCL2, AREG, EGFR, FOXP3 (PMC6745797 F1)
GSK3B, CDC37, MYC, MTOR, EGFR, CIITA (PMC6745797 F2)
DCTD, DCK, DNMT1, CDA, SAMHD1 (PMC6677770 F7)
EGR1, FOSB, SACK1A, KRAS, JUNB, BID (PMC6746704 F8)
